Transcription factor: TGIF1 (TGFB induced factor homeobox 1)
Species: Homo sapiens
Database: ChEA3 tissue library, liver
Content: genes co-expressed with the factor in samples of this tissue

Co-expressed genes (300):
ATF3, CHMP1B, SERTAD3, IER3, PIGA, NFIL3, WEE1, NR4A3, CSGALNACT1, LMCD1, MCL1, ATP1B3, ZC3H12A, SAT1, ACKR3, TMEM165, BTG3, SNAI1, MAFK, VMP1, RND3, ADAMTS1, HBEGF, EMP1, CRISPLD2,
TNFRSF12A, RASD1, ADM, SDC4, BHLHE40, ADPGK, UBC, GADD45B, RND1, RSL24D1, BIN3, RIPK2, SERTAD1, PHLDA1, TCTN3, ZBTB43, MAFF, EPHA2, CLCF1, MSX2, STC1, IGFBP6, RASD2, EGR2, NOCT,
HES4, ETS2, TMEM39A, YBX3, TMEM87A, ASPHD1, RCAN1, PPIL4, DDX47, TIPARP, COPS8, DCTN6, GNL2, YRDC, RAB1A, MFAP2, CCN1, TRIB1, TENT5A, SMAD7, PMP22, SBDS, PAK3, OTUD3, HES1,
PLAUR, IST1, BBS2, CD63, SINHCAF, HAS1, PLAGL1, FOSL2, VDAC2, TNFAIP6, ETF1, TSC22D2, SOX4, TMEM163, MTMR11, RCE1, KCNE4, SIK1, KCNK1, TM4SF1, IL1A, ARHGEF19, CCL2, EIF3I, CDH11,
TUSC3, GRSF1, DUSP5, RP11-314N13.10, NR4A1, TRIP10, IFNGR2, PPP2CA, P4HA2, HTRA3, CSNK1E, KLF6, FAM167A, AEN, RHPN2, MORF4L2, CSRNP1, RPL18A, ZDHHC7, ARL5B, PPRC1, IGFL2, HSPB6, GFPT2, DNER,
GNRH1, RPS27L, TWIST1, RHBDF1, ZNG1E, UPP1, AKIRIN1, USH1C, CDK7, SEC11A, ZMYND15, TIMP1, ATP6V1G1, GTF2E2, KLF5, CILP2, ZSWIM6, SOCS3, CTD-2108O9.4, ITPKC, SERPINE2, TCIM, OAT, POLR1C, HILPDA,
ASB1, ANKRD37, POLR2C, SLCO1C1, LHFPL6, PTGS2, BTBD19, CRCP, DDIT3, TMED3, RHOQ, RARS1, FST, LUM, KLF10, FGF18, PDLIM4, IFRD1, PHF13, SLC38A2, WRAP53, TMEM217, STRA6, CPZ, HDAC2,
PFKFB3, PRRX2, BNIP5, ZNF263, ABHD17C, ENO2, UNC5D, DDIT4, CSRNP2, PRAF2, NMB, JOSD1, CDR2, HAS2, PHC2, NIP7, EIF4A1, LIMS4, BUD23, BRIX1, ITPRIP, INHBA, TRAF3IP2, DCAF13, IFT57,
WDR45B, TGFBR1, RBPMS, RNF7, OSTC, FAP, KDELR3, YIPF5, MMP19, SLC16A14, PLK3, HK2, OSER1, PIERCE1, LDHA, SPRY4, NBL1, S100A11, RCN2, TMEM273, COL15A1, JMJD6, TUFT1, LIF, CEMIP2,
PLIN2, RLF, GPC4, FOXC2, DACT1, METTL9, KLF4, DUSP6, PPP2R2A, KDM3A, KYAT3, CDC42EP5, SDCBP, SLC25A32, TMSB10, FOXQ1, TMEM216, TNFRSF21, BAMBI, ARF4, ADAMTS4, NCBP2, ETV3, RBPJ, CALM2P2,
HPSE2, CCNG2, RPL5, GPM6B, SPRY2, A4GALT, RP11-405A12.1, CXCL3, DCN, CERS5, NDEL1, MB21D2, LAPTM4A, DNAJB5, BOC, ANGPTL4, CFAP36, DYNC2LI1, TNFRSF10B, ZC2HC1A, CASTOR3P, HSPB2, LGALS3, TMEM43, CLIC1,
CFAP96, NDP, GAPDH, METRNL, CXCL8, SFXN3, SLC75A1, IER5L, SLCO4A1, NOTCH3, TGFBI, C1QL2, SLC37A3, THBD, NPDC1, TRIT1, DEGS1, MID1, SLC22A17, ATAD1, COQ10B, NAB2, ARID5B, CRYAB, SERPINB8
